GO term: purine nucleoside catabolic process
Species: Saccharomyces cerevisiae S288C
Database: Gene Ontology annotations
Description: The chemical reactions and pathways resulting in the breakdown of purine nucleoside, one of a family of organic molecules consisting of a purine base covalently bonded to a sugar ribose (a ribonucleoside) or deoxyribose (a deoxyribonucleoside).
Identifier: GO:0006152
Synonyms: purine nucleoside breakdown; purine nucleoside catabolism; purine nucleoside degradation
Parent terms: is a nucleoside catabolic process; is a purine nucleoside metabolic process; is a purine-containing compound catabolic process
Child terms with annotated genes: purine deoxyribonucleoside catabolic process (1); purine ribonucleoside catabolic process (2)
Aspect: biological process
Evidence codes: IBA biological aspect of ancestor

Genes annotated directly (1):
- URH1 (trifunctional uridine nucleosidase/nicotinamide riboside hydrolase/nicotinic acid riboside hydrolase): involved in, IBA

Further genes annotated to more specific terms (2):
PRM15, PNP1
